PMC8755441-mmc3.xlsx-IRF3-Up-Symbol
Homo sapiens, Enrichr library Rummagene signatures

Study: PMC8755441
Set type: gene sets mined from supplementary tables of open-access papers
Resource: https://rummagene.com/

Labelled up (389):
CDYL2 MAP3K15 ATF7IP2 EPB41L4A TMEM114 A1BG TMEM150C CHST15 STK26 ARHGEF9 SLC16A6 SYTL2 ALOX15 TIAM1 PPFIBP2 TMEM26 STON1 SLC22A8 HSD17B2 ASAH2 ZPLD1 MAGEH1 DACT1 B4GALNT1 RTN1
GALNT10 ROBO2 CADM2 CHST13 PARM1 HPN MECOM GLRX PTCHD1 RIMS1 TP53I11 MX1 LZTS1 MYO1G CCDC152 CDH5 CRYM CPE DUSP4 CRTAC1 ADGRL3 OLFML3 KCNN1 ZNF536 ADAM32
EPM2A TUB GADD45G ERICH3 PKP1 HMCN1 GPC4 KL SORL1 PPM1J ODAD1 PLXDC2 DEPTOR BEND5 XIRP2 ESR1 STOM PM20D1 STAC P2RX5 STK32C ZNF25 CDC50B S100A13 SLC7A8
C1QL1 GAS6 HOXB5 PTGER1 PLCD4 RTL1 ROR1 SLC35D2 SLC34A3 ATF5 MYBPH MMP19 MSS51 SEMA5B C1QL4 KCNQ2 GPR68 RNF225 TMEM132E CCNO SACK1C PAX6 WSCD1 SPARC HRH3
CDK20 SAMD14 ADAMTSL3 EPB41L3 GLDC SLC28A2 CRLF1 MNMIP1 GRAMD1B ARL5C PERP SLC5A12 CARMIL3 SLC38A5 SRPX TBCEL SLC6A12 IL15RA COL8A1 SLC2A14 BTBD19 ASPA PDGFD ZDHHC1 RTKN
PTOV1 FAM162B RAPGEF5 LTB SLC27A2 ASS1 NR1H4 SLC24A2 ACKR4 AGR3 ALDH1A1 CSF2RB NOTCH3 CNTF POU2F3 OOEP FBLN5 COL15A1 FBXO36 MFAP2 CXCL12 LST1 TMEM200A NPL INPP4B
DOCK8 ASB9 NTM WNK2 OLFM1 IRF3 TIMP4 CERS4 C1QTNF4 FRMPD3 SPTLC3 BPIFB1 ZNF446 CCDC170 CPM GMPR S1PR3 FA2H TMEM82 TRPM3 SH3GL3 FBXL16 PIEZO2 ATP13A5 MFRP
RAPGEF4 ITGA9 SEMA4G UCN PIANP VSIG2 CAVIN4 SRGAP3 KCNK4 PPARGC1A TBX3 MOXD1 AKT3 EMILIN3 KCNH1 KRT19 TSPAN11 MZF1 FBXO40 CLSTN2 P4HTM EXPH5 RASIP1 FGGY CPEB1
ISM1 ICAM4 LUM PLEKHG1 S100G DEGS2 PGBD5 CHRM1 FGF18 PTPN6 TMEM86A COXFA4L2 SNAI2 IGLON5 SLC2A3 ARHGEF6 CD247 CACNG4 SLCO1A2 MX2 BAMBI THBD POU4F1 TERT POMC
CORO2B TTLL12 TFCP2L1 ENPEP CPT1C MGLL AFM ILDR2 NAP1L3 CPNE8 PDK2 PLAC9 IGFBPL1 C2CD4C COL1A1 PHYHIPL PPP2R1A CCBE1 QPCT NPY2R FKBP10 RENBP NLGN1 ITGB8 SLC4A4
PKIA HNF4G AMBP CXCR3 STON1-GTF2A1L JAKMIP3 DCN EMID1 FBXO41 PTPN5 ELFN1 LIN7A FAM184A IRX4 GDF15 SLC17A4 MYBPC2 PRRT4 CAMKV ZNF385B RAX RTL9 MYLIP CCND2 GIPR
CECR2 EGFL8 HSD11B2 NID1 CCDC24 PLA2G4E B4GALNT2 NEURL1 ADAM33 DAB2 PLEKHG6 ZC4H2 GPR35 BNC1 FLI1 PREX2 FUZ SCUBE3 TGFB1I1 SLC2A12 C1QTNF5 KCNJ16 SMARCA2 KIF17 IL17RE
OGDHL KCNJ1 PIGR UMODL1 ST6GALNAC3 GRIP1 SLC1A2 GLB1L3 GDF3 AQP9 TCP11 SYT11 LRRC25 RYR3 MFGE8 EFR3B AFAP1L2 GRAMD1C MYOZ1 TLX3 SGCD IFITM10 TMPRSS3 DLX4 ALPL
GALNT16 TSPAN18 CAMK2B FGF1 PRKCH HACL2 FBXO2 METRN LSP1 CLDN19 ABLIM2 RARRES1 KCNJ2 LGALS1 FADS6 HTRA3 PRDM1 ASPNAT AMIGO1 SFRP2 CAMK1G LRRC23 PPP4R4 TTLL8 ADGRL2
CDHR1 PGLYRP4 TNFRSF25 HTATIP2 RASSF4 SLC13A1 EPYC TLE2 SHTN1 GLDN LHFPL3 DNAJC6 CD5L DPEP1 SIAE LMCD1 HCRT ZFP30 DYNLT4 MGAT3 CSMD1 KIAA1755 CFAP263 RBPJL RGS6
BAIAP2L2 ABCG1 EBF1 TMOD4 TMEM184A XKR4 ATP2A3 ATP8A2 ETV2 UBAP1L PALM2AKAP2 LRRC32 ITGA8 SLC6A9
